Disease: Severe Acute Respiratory Syndrome
Species: Homo sapiens
Database: DisGeNET, all sources
UMLS: C1175175
Class: Disease or Syndrome

Score 0.3 or more (1):
- ACE (angiotensin I converting enzyme)

Score 0.1 to 0.3 (7):
CXCL1 CXCL6 CDSN SARS1 VTN SARS2 ACE2

Score below 0.1, mostly text-mined (109):
MBL2 SH2D3A HLA-A CXCL10 IFNG TMPRSS2 CLEC4M HLA-DRB1 IFNB1 IL6 MX1 MBL3P BST2 EGFR GPT HLA-B IFNA1 IFNA13 IL2 IL10 OAS1 CCL2 CCL5 TNF MYOM2
CD209 ERVK-6 SPECC1 NLRP3 RBM45 ERVK-32 ABCA4 ACRV1 AGT AHSG ANPEP B2M BCL2L1 CALR CASP1 CASP3 CD14 MAP3K8 CR1 CREB1 ATF2 CRK MAPK14 CTRL CTSL
ESR1 FCER2 FN1 GAPDH GNL1 GOT1 GPER1 ICAM3 IFN1@ CXCL8 IL12RB1 IRF3 MIP NFIC GNE PRKN PI4KB PPIA PRKCA PRKCB MAPK1 PLAAT4 RB1 RNASE2 RNASEL
BRD2 RTN2 SULT1E1 ADAM17 THPO TPO TRAF3 UBE2I TRIM25 AIMP2 BCAR3 IL18R1 SOCS3 GRAP2 TMPRSS11D BAG3 ISG15 EBI3 MERTK AHSA1 MASP2 FGL2 SDS RIPK3 NPIPB3
RNF19A POLDIP2 CKLF IFIH1 MUL1 PRRT2 CBLL2 COPD LINC01672
